# Cirrhosis, Cryptogenic

Organism: Homo sapiens
Source: Enrichr library DisGeNET
Set type: genes associated with a disease
Resource: https://www.disgenet.org

Genes (11):
KRT18, SLCO6A1, GSTP1, HYCC1, TFF3, HFE, MTG1, HPGDS, SERPINA1, KRT8, GSTK1
